Organism: Schizosaccharomyces pombe
Source: Gene Ontology annotations
Aspect: molecular function
Evidence codes: IBA biological aspect of ancestor; IDA direct assay; IEA electronic annotation; ISM sequence model

Genes annotated directly (4):
- arh1 (mitochondrial): enables, IDA PMID:18399988
- fmo1 (flavin dependent monooxygenase): enables, IDA PMID:16777962
- hem14 (protoporphyrinogen oxidase): enables, ISM
- hmt2 (sulfide-quinone oxidoreductase): enables, IDA PMID:10224084; IBA

Genes annotated directly: enables, IBA (4):
met11, met9, yhb1, put1

Genes annotated directly: enables, IEA (6):
alo1, coq6, dao1, dld2, ero11, ero12

GO term: FAD binding
Binding to the oxidized form, FAD, of flavin-adenine dinucleotide, the coenzyme or the prosthetic group of various flavoprotein oxidoreductase enzymes.
Identifier: GO:0071949
Synonyms: oxidized flavin adenine dinucleotide binding; oxidized flavine-adenine dinucleotide binding
Parent terms: is a flavin adenine dinucleotide binding
